microRNA set: GO0051924 regulation of calcium ion transport
Species: Homo sapiens
Database: miEAA, miRWalk GO mature

microRNAs (57):
hsa-miR-195-5p, hsa-miR-15b-5p, hsa-miR-125b-5p, hsa-miR-219a-5p, hsa-miR-296-5p, hsa-miR-7-5p, hsa-miR-375-3p, hsa-miR-17-5p, hsa-miR-877-3p, hsa-miR-196b-5p, hsa-miR-148a-3p, hsa-miR-26b-5p, hsa-miR-451a, hsa-miR-143-3p, hsa-miR-769-3p, hsa-miR-204-5p, hsa-miR-136-5p, hsa-miR-200b-3p, hsa-miR-96-5p, hsa-miR-215-5p, hsa-miR-17-3p, hsa-miR-181d-5p, hsa-miR-1-3p, hsa-miR-192-5p, hsa-miR-34c-5p,
hsa-miR-342-3p, hsa-miR-122-5p, hsa-miR-186-5p, hsa-miR-15a-5p, hsa-miR-24-2-5p, hsa-miR-331-3p, hsa-miR-20a-5p, hsa-miR-181c-5p, hsa-miR-335-5p, hsa-miR-181a-5p, hsa-miR-34b-3p, hsa-miR-34a-5p, hsa-miR-34b-5p, hsa-miR-200c-3p, hsa-miR-630, hsa-miR-29a-3p, hsa-miR-103a-3p, hsa-miR-182-5p, hsa-miR-181b-5p, hsa-miR-365a-3p, hsa-miR-206, hsa-miR-21-5p, hsa-let-7a-5p, hsa-let-7b-5p, hsa-miR-23b-3p,
hsa-miR-29b-3p, hsa-miR-153-3p, hsa-miR-16-5p, hsa-miR-449a, hsa-miR-155-5p, hsa-miR-429, hsa-miR-29c-3p
